# ZNF780A (zinc finger protein 780A)

Organism: Homo sapiens
Source: ChEA3 tissue library, innate immunity
Content: genes co-expressed with the factor in samples of this tissue

Co-expressed genes (300):
ZNF280D, PXMP4, CCDC171, GDAP2, SERPINA10, NUBPL, AC000367.1, DIS3L, CEP43, ZNF675, PUS7L, OR4C7P, PCDHGA10, ZNF273, TBCK, CACNB4, FBXO15, MTCYBP6, ANKRD36BP2, RP11-536P16.8, ZDHHC21, CYB5R5, ERVW-1, CHEK2P3, HSFY5P,
KRTAP20-1, ZNF100, HMGB1P22, RP11-432L12.1, DEFA11P, ACACB, ZNF440, IGKV2-19, PRRC2CP1, RP11-363E6.1, DZANK1, AC004129.7, GADL1, RP11-19P22.3, RP11-496I2.8, RAB28P1, RAB11AP2, DR1, RP11-657G5.2, KRTAP19-7, LYRM7, KRTAP21-3, RP11-185J20.2, COX18, USP17L19,
AC068287.1, SERPINA7P1, RPP14, YWHAQP9, AC007136.1, RP1-300I2.3, NPAT, CTC-360J11.5, ZNF493, MEIOC, MTND1P18, FAM90A22, RP11-107P7.2, RP11-476J6.1, TPH1, RP11-463M14.1, DEFB105B, RP11-157B13.1, RP11-157B13.14, DEFB108A, MIXL1, RP11-226E21.4, IGKV1-35, CPSF2, RP6-166C19.12,
RP6-166C19.13, RP6-166C19.15, RP6-166C19.19, RP6-166C19.21, AC097463.2, CLOCK, OR5BN1P, CH17-223I5.10, RP11-790I12.4, RP11-42I10.3, SNX3P1Y, EFCAB6, RP11-324E6.4, CCDC169, TIGD1, ZNF519P2, AC137527.2, IGHD2OR15-2A, IGHD2OR15-2B, KRTAP19-9P, ELOCP5, RP13-644M16.5, RP6-166C19.22, TRAPPC3L, RP11-1217F2.20,
CTD-3093M3.1, PMS1, ZDHHC15, USP9YP26, HIBCH, MTND2P25, ZNF37BP, RPL7AP13, RBMY1F, CTC-360J11.6, H2ACP1, AC027124.3, MARK2P14, RP11-88H1.1, C4BPB, RP11-80N2.2, IGKV2D-36, RP13-146A14.1, KCNV1, RP11-101B14.4, LARP7P1, RP6-149D17.1, MEMO1P5, RP11-359P18.8, RP11-275O4.4,
RP11-440D17.1, TUBB4BP5, RP11-413N13.1, RP11-65E10.1, CT47A10, CT47A2, CT47A3, CT47A4, CT47A5, CT47A8, CT47A9, DEFB112, RP11-359P18.2, RP5-1021I20.7, RP11-13L2.1, CREG2, RP1-81D8.4, RPS21P8, RP11-453D21.1, MTND4LP19, CFTRP1, ISCUP1, RP11-557C9.3, H2AC2P, CTD-2526A2.5,
AC133104.2, RP11-749H20.3, AC004866.1, RP11-74M13.3, RP11-665C14.1, CLPTM1LP1, IPO5P1, RCC2P2, SNRPFP3, AC009491.2, MTND1P7, PRAMEF29P, RBMY1KP, RP11-105L10.1, RP11-548K12.11, TSPY17P, AC000111.4, MTND1P1, RP1-169P22.2, RP11-148O7.2, TRIM60P5Y, RP11-758B24.1, RP11-344N17.15, CEACAMP8, MRPS18BP1,
AC010518.3, CTC-550B14.10, USP9YP16, RP11-510D21.2, RNASEL, GS1-388B5.8, AP000949.1, IGLV3-31, RP11-841C19.4, RP11-25D10.1, USP9YP6, BNIP3P31, FCF1P4, USP9YP36, AC009161.1, DEFA7P, RP11-66B24.3, IGHVIII-67-2, RP11-275N1.3, RP11-543F8.3, USP9YP34, RP11-111A24.1, ABHD17AP7, AP002962.1, HNRNPDLP3,
MTATP6P30, ELF2, IGKV3D-31, RP11-339A11.3, RP11-507A3.1, LCE4A, RP11-849H4.2, RP11-196I18.2, KRTAP23-1, SPATA6L, AC005626.3, CTD-2151L9.2, CTD-2144E22.11, DNAJC19P3, OR6C73P, AC007064.29, AC007967.3, AC007967.4, RP11-125O5.2, RP11-366N18.5, TAAR7P, TSPY25P, PRAMEF11, FGFR3P1, RP11-797H7.6,
MTBP, RP11-432M8.10, OR5BM1P, BTBD7P1, RP11-361A23.1, RP11-598F17.2, OR2T1, AC026185.1, RP11-56P9.8, RP11-289E15.1, AC006390.4, AC002429.4, CTD-2008P7.7, RP11-703P11.1, DEFB117, AC004022.7, KRT18P53, OR4X7P, AC063956.1, AC063956.2, RP11-568A7.1, RP11-744J10.2, ARL2BPP5, CFTRP2, MMS22L,
RP11-737G21.1, RP11-536C10.5, YME1L1P1, RP11-483E23.10, TUBB1P2, GAPDHP17, RP11-419N10.6, DEFB133, RP11-448N11.3, DLGAP5P1, RP11-37O16.8, USP9YP1, AC106883.1, COX6CP5, DEFB106A, NUDT6, RP4-668E10.2, TP53TG3GP, TGIF2LX, RP4-710L4.2, RP11-292K15.1, TOMM22P6, IGLVIV-53, RP11-702M1.2, RP13-34L8.7,
RP11-97I14.1, RP11-163I18.2, ZNF43, MTCO1P52, AP000350.8, IGLVI-42, RP11-429G17.2, RP11-5C23.4, OR2AS2P, RP1-197O17.3, RP11-944L7.6, RP13-177J6.4, RP11-218D6.3, RP13-60P5.2, AC009969.1, RBM22P7, RP11-225B17.1, RP11-617O8.1, KRTAP19-6, RP11-82O2.2, RP11-183E24.1, RP11-101E5.2, RP11-179G8.1, CLUHP2, TP53TG3HP
